# very long-chain fatty acid omega-hydroxylase activity

Organism: Rattus norvegicus
Source: Gene Ontology annotations
Aspect: molecular function
Evidence codes: ISO sequence orthology

Catalysis of the reaction: an omega-methyl-very-long-chain fatty acid + O2 + reduced [NADPH-hemoprotein reductase] = an omega-hydroxy-very-long-chain fatty acid + H+ + H2O + oxidized [NADPH-hemoprotein reductase]. A very long-chain fatty acid has an aliphatic tail containing more than 22 carbons.

Genes annotated directly (1):
- Cyp4f18 (cytochrome P450, family 4, subfamily f, polypeptide 18): enables, ISO

Identifier: GO:0140692
Parent terms: is a fatty acid omega-hydroxylase activity
